# positive regulation of protein localization to cell surface

Organism: Rattus norvegicus
Source: Gene Ontology annotations
Aspect: biological process
Evidence codes: IBA biological aspect of ancestor; IDA direct assay; IEA electronic annotation; IMP mutant phenotype; ISO sequence orthology; ISS sequence or structural similarity

Any process that activates or increases the frequency, rate or extent of protein localization to the cell surface.

Genes annotated directly (6):
- Abca7 (ATP binding cassette subfamily A member 7): involved in, ISS; ISO
- Agap2 (ArfGAP with GTPase domain, ankyrin repeat and PH domain 2): involved in, IMP PMID:21847098
- Ephb2 (Eph receptor B2): involved in, IDA PMID:19160501
- Fcer1g (Fc epsilon receptor Ig): acts upstream of or within, ISO | involved in, IDA PMID:1714902
- Hnrnpk (heterogeneous nuclear ribonucleoprotein K): involved in, IMP PMID:24990929
- Tmem35a (transmembrane protein 35A): involved in, IMP PMID:26875622; IBA; IEA; ISO

Genes annotated directly: involved in, ISO (8):
Stx4, Akt1, Rangrf, Hsp90ab1, Stx3, Gpd1l, Map1a, Synj2bp

Genes annotated directly: involved in, IEA; ISO (6):
Ric3, Tnf, Tyrobp, Tm2d3, Snx33, Cachd1

Genes annotated directly: acts upstream of or within, ISO (6):
- Washc1 (WASH complex subunit 1)
- Lrig2 (leucine-rich repeats and immunoglobulin-like domains 2)
- Erbb4 (erb-b2 receptor tyrosine kinase 4)
- Abca12 (ATP binding cassette subfamily A member 12)
- Cd247 (Cd247 molecule)
- Commd1 (copper metabolism domain containing 1)

Identifier: GO:2000010
Synonyms: positive regulation of protein localisation at cell surface; positive regulation of protein localization at cell surface
Parent terms: is a positive regulation of protein localization; is a regulation of protein localization to cell surface
Regulates: positively regulates protein localization to cell surface
